Compounds and their targets, Probes & Drugs
Organism: Homo sapiens
Each line gives the genes, then the name.

PDE4D (biochemical pActivity 6.42) -> Eggmanone
PDE4D (biochemical pActivity 7.5) -> PD061979
PDE4D (biochemical pActivity 7.52) -> TOLAFENTRINE
PDE4D (biochemical pActivity 7.72); PDE4B (biochemical pActivity 7.25; cellular pActivity 7.25) -> PD007223
PDE4D (biochemical pActivity 7.74) -> roflupram
PDE4D (biochemical pActivity 8.1) -> PD122215
PDE4D (biochemical pActivity 8.64); SLC6A2 (biochemical pActivity 4.41; cellular pActivity 4.41) -> PD090509
PDE4D (cellular pActivity 4.83); PDE1A (cellular pActivity 5.6); PDE2A (biochemical pActivity 9.21; cellular pActivity 9.21) -> TAK-915
PDE4D (cellular pActivity 5.56); PDE4B (cellular pActivity 5.43) -> PD229148
PDE4D (cellular pActivity 7.57) -> D159687
PDE4D (inhibitor; biochemical pActivity 5.91) -> talaroterphenyl A
PDE4D (inhibitor; biochemical pActivity 5.96); PDE4B (inhibitor; biochemical pActivity 6.38; cellular pActivity 6.38); PDE4A (inhibitor) -> Daxalipram
PDE4D (inhibitor; biochemical pActivity 6.85) -> toddacoumalone
PDE4D (inhibitor; biochemical pActivity 7.04); PDE4B (inhibitor; biochemical pActivity 8.0); PDE4A (inhibitor; biochemical pActivity 6.61) -> Nerandomilast
PDE5A (biochemical pActivity 10.13) -> KF31327
PDE5A (biochemical pActivity 10.15); PDE6A (biochemical pActivity 7.95); PDE11A (biochemical pActivity 6.46) -> PD086124
PDE5A (biochemical pActivity 10.4); KCNH2 (biochemical pActivity 5.96) -> PDE5 inhibitor 42
PDE5A (biochemical pActivity 4.66); HRH4 (cellular pActivity 5.97) -> WAY-298811-A
PDE5A (biochemical pActivity 4.9) -> LORNEIC ACID A
PDE5A (biochemical pActivity 4.9); GABRG3 (modulator) -> GIRISOPAM
PDE5A (biochemical pActivity 5.01); PDE10A (inhibitor; biochemical pActivity 8.3); PDE11A (biochemical pActivity 5.8) -> compound 27 [PMID: 22142545]
PDE5A (biochemical pActivity 5.03) -> PERLOLYRIN
PDE5A (biochemical pActivity 5.22) -> (6S,12aR)-Tadalafil
PDE5A (biochemical pActivity 5.24); PDE10A (biochemical pActivity 9.21); PDE2A (biochemical pActivity 6.26) -> US9493447, 1001
PDE5A (biochemical pActivity 5.33); REN1 (biochemical pActivity 4.96) -> WAY-311357-A
PDE5A (biochemical pActivity 5.38) -> PD184072
PDE5A (biochemical pActivity 5.43) -> US9388139, 12
PDE5A (biochemical pActivity 5.5); ACHE (biochemical pActivity 7.82) -> PD128134
PDE5A (biochemical pActivity 5.62); RORC (biochemical pActivity 4.5) -> PD218126
PDE5A (biochemical pActivity 5.68); BCHE (biochemical pActivity 5.33); TRPV1 (cellular pActivity 6.36) -> isoevodiamine
PDE5A (biochemical pActivity 5.89); PRKCB (cellular pActivity 6.82) -> (+)-Evodiamine
PDE5A (biochemical pActivity 6.1) -> PD218892
PDE5A (biochemical pActivity 6.1) -> PD218899
PDE5A (biochemical pActivity 6.13) -> PD218898
PDE5A (biochemical pActivity 6.46); PDE9A (inhibitor; biochemical pActivity 8.74; cellular pActivity 8.75); PDE1C (cellular pActivity 7.3) -> PF-4181366
PDE5A (biochemical pActivity 6.55) -> SKF-96231
PDE5A (biochemical pActivity 6.64) -> ICX5609091
PDE5A (biochemical pActivity 6.94); HDAC1 (biochemical pActivity 6.17) -> CM-675
PDE5A (biochemical pActivity 6.95); SIGMAR1 (biochemical pActivity 7.61) -> WAY-311544
PDE5A (biochemical pActivity 7.44) -> (R)-Avanafil
